# positive regulation of cholesterol import

Organism: Canis lupus familiaris
Source: Gene Ontology annotations
Aspect: biological process
Evidence codes: IEA electronic annotation

Any process that activates or increases the frequency, rate or extent of cholesterol import.

Genes annotated directly (1):
- MPO (myeloperoxidase): involved in, IEA

Identifier: GO:1904109
Synonyms: positive regulation of cholesterol uptake; up regulation of cholesterol import; up regulation of cholesterol uptake; up-regulation of cholesterol import; up-regulation of cholesterol uptake; upregulation of cholesterol import
Parent terms: is a positive regulation of cholesterol transport; is a regulation of cholesterol import
Regulates: positively regulates cholesterol import
